Gene list: REST 18959480 ChIP-ChIP MESCs Mouse
Species: Mus musculus
Database: Enrichr library ChEA 2022
Study: PMID:18959480
Set type: target genes near binding peaks of a transcription factor in ChIP experiments
Resource: https://maayanlab.cloud/chea3/

Genes (1701):
Fbxo7, Atp6v1h, Otog, Tbx20, Ky, Shox2, Scel, Gse1, Irx2, Sez6l2, Rprml, Xpo1, St6galnac3, Cacna1g, Asb1, Usp46, C1qa, L1cam, Tpp1, Rom1, Nedd9, Vps33a, Unc5b, Tll1, Elmo1,
Top3b, Il12rb1, Clnk, Dhx35, Kcns2, Gtf2e1, Cdc42ep5, Capn5, Jph4, Grb14, Pkd1l2, Btbd7, Ube2j2, Apom, Unc13a, Cd53, Syt14, Snta1, Pah, Kcnip2, Flt4, Fndc5, Padi4, Camk1g, Phyhipl,
Pitx1, Ppp3ca, Gfm2, Dppa2, Sbk1, Astn2, Pcdhga5, Ahi1, Ankrd1, Adamts2, Rpl38, Pcbd1, Gpx5, Nmnat1, Lamb3, Parvb, Shq1, Ppl, Extl3, Lrp11, Cabp1, Grik4, Slc6a11, Gpr6, Exoc4,
Bik, Adcy9, Sgcb, Ppme1, Aven, Dcp1a, Dyrk3, Jrk, Fkbp10, Pld5, Plod3, Irx4, Ovca2, Jam2, Hs3st3b1, Vrk3, Timeless, Racgap1, Grap2, Prss27, Cnga3, Terf2ip, Dock2, Tmem98, Tekt1,
Gnb1, Creg2, Npas1, Tmem63c, Btg1, Gpr149, Gns, Cntn6, Ugt3a2, Rps21, Cand2, Trpm1, Bcl9, Tmem41a, Scap, Angel1, Zbtb20, Cntn3, Cacna1a, Hpca, Cryz, Calm2, Slc29a1, Nudt4, Ptpru, Igsf3,
Nsun2, Gli3, Mpv17, Cyp1b1, Adm, Camk2a, Taf1b, Dpp9, Epha7, Nrg3, Mycn, Pdia5, Clybl, Mfap3, Tex2, Mamdc2, Arpc1a, Lsg1, Sult4a1, Creld2, Sec23ip, Galntl5, Rtn4r, Cep70, Ublcp1,
Spg7, Msra, Crhr2, Rgs18, Sncaip, Ppargc1b, Cd19, Cbln1, Chrnb2, Drd2, Slc33a2, Ntn1, Yif1a, Tssk2, Lmo1, Cd86, Actr3, Pcmt1, Slc25a30, Rest, Grid1, Spats1, Scn3b, Neurod4, Tnni3k,
Qpctl, Cdh12, Chrm4, Znhit1, Csf3r, Abt1, Fads2, Suox, Dync1li1, Spred3, Svop, Rgmb, Cdk2ap2, Adcy5, Metrn, Scml2, Htr5a, Dicer1, Prmt8, Piwil1, Grm6, Cdk5r2, Wasf3, Rexo4, Tbl1xr1,
Ddx20, Hmgb4, Bdh1, Pax2, Sorcs3, Sst, Rab3c, Chat, Tspan10, Gbx1, Ttc14, Edn3, Klhl8, Eda, Tspan15, Phf12, Sc5d, Pou2f2, Actl6b, Zfp2, Fbxw11, Elavl3, Plcg2, Cops3, Arpp21,
Xpo7, Ppfia2, Sorbs1, Rhbg, Qtrt1, Ncam1, Gng2, Cygb, Slc31a2, Cplx3, Tlr9, Casp8ap2, Itpr2, Lysmd3, Hif1an, Lzic, Mapre3, Pgm1, Vti1a, Myef2, Tsga13, Artn, Phactr1, Cpz, Tbx19,
Spata16, Tob2, Onecut2, Cryba2, Elavl4, Ccdc50, Vrk1, Cry1, Grp, Wnt3a, Morc1, Pigv, Atxn7l1, Rai2, Bcan, Pja2, B4galnt2, Zbtb16, Cit, Dhdds, Arl4a, Bdnf, Myt1, Gtf2h2, E2f2, Cntnap4,
St8sia3, Cstf2t, Gjd2, Kcnrg, Mef2d, Parp1, Foxo6, Bckdhb, Psmd11, Mapt, Tex101, Cdk5r1, Pcdhga10, Inhbb, Scarb2, Hpd, Pten, Ly6g6c, Eef1b2, Disp2, Tmed9, Cbln4, Slc16a14, Cox10, Stx1a,
Cdyl, Ramp2, Gdap1, Lypla1, Dgkg, Entpd2, Sirt7, Bmp7, Tmprss13, Dpf2, Kirrel1, Spag9, Plce1, Syt3, Polr3b, Dhrs7, Slc37a3, Sf3b5, Hmg20a, Tmem51, Olfm1, Sp4, Ppm1e, Galnt9, Mov10,
Incenp, Iqcb1, Arhgef18, Tex264, Cast, Wdr24, Smarcc1, Pltp, Senp1, Crtac1, Pdyn, Psd, Sorcs1, Eefsec, Gnas, Ces1g, Scube1, Chst1, Tbx3, Mpv17l, Rims4, Cobl, Neurog3, Cacna2d2, Adrm1,
Polq, Kcnd3, Adarb2, Fis1, Pdgfc, Pex3, Sgcd, Barhl1, Ube2e1, Snx1, Cxcl10, Comp, Zdhhc2, Kcnh6, Slc8a1, Dscam, Gmnn, Elovl2, Chordc1, Slc4a9, Spire2, Tbc1d2, Gpm6a, Shmt2, Nucb2,
Mrpl39, Eef1a2, Paqr7, Galnt13, Lhx5, Syt17, Ap2m1, Hrh2, Btbd9, Hkdc1, Guca2b, Stoml2, Hmgn3, Man1b1, Zap70, Pank1, Tsn, Vapb, Map2k5, Trerf1, Psmf1, Hemk1, Smarcal1, Cnnm2, Plek,
Lrrn2, Pcbp3, Man2a2, Nr2c1, Tle3, Slc32a1, Suclg2, Tbc1d1, Slc35h1, Bsn, Dlgap4, Mras, Kcnn4, Col5a3, Crh, Yy1, Cyp24a1, Smad2, Prdm1, Tpt1, Slc1a3, Grip1, Gspt1, Anp32e, Ebf4,
Foxa2, Fgf9, Pax7, Fes, Sycn, Aplp1, Gdap1l1, Rtn2, Prodh, Kcnc2, Syt4, Ptprn, Kif13a, Cacna1b, Sgpp1, Rufy1, Reep2, Pfkm, Mkln1, Tcf7, Apc2, Ppp1r13l, Tbc1d22a, Msrb2, Tlk2,
Raf1, Gripap1, Cnnm1, Slc8a3, Wnt8b, Sox1, Kcnq2, Gpr153, Rad54l2, Myh2, Rpl13, Lbx1, Fnbp1l, Slc30a5, Cacng1, Map3k14, Kcnt1, Mrps5, Casp9, Nxph1, Armc7, Slc12a7, Col7a1, Rab35, Slc9a9,
Rab33b, Evc, Ncr1, Mafb, Enpp7, Lypd4, Tubb3, Slc35b4, Slc35c1, Bub3, Spdef, Timm8a1, Il7, Atp7b, Angptl6, Axin2, Clstn2, Npc1, Txnrd1, Masp2, Fgg, Snrk, Gnptg, Myo3a, Stag1,
Pcdh17, Rassf3, Cacng2, Rabac1, Hcls1, Cpne2, Mat2b, Pde4dip, Ccnf, RBMY1A1, Pex2, Mgat5b, Ssu72, Rnf125, Hsd17b12, Prkg1, Cpt1b, Pnma2, Gab3, Dpysl5, Dmrta2, Ankra2, Slc7a14, Ubr2, Podxl,
Tnfrsf11a, Dnm1, Gabrd, Robo2, Lrrn3, Osbpl2, Nf2, Exosc2, Ssr2, Sema4f, Tbl2, Zswim5, Rnf6, Rab11fip4, Wnt1, Prnd, Myo18a, Vps37b, Pik3ap1, Nrip3, Scg3, Ptk2b, Eea1, Slc35f3, Cmklr1,
Hdac4, Ghsr, St3gal3, Tnfrsf8, Top1, Nppb, Adamts13, Sag, Stra6, Ap1s1, Map3k9, Mapk8ip2, Asb3, Usp47, Nup43, Ifng, Ap1g1, Parg, Tmem40, Gtf3c5, Kcnh5, Tubg1, Ninj2, Trim9, Rnd1,
Nmur2, Paxip1, Zfhx2, Gabrb3, Foxb1, Hmgn2, Asb8, Gp5, Vpreb1a, Gpam, Trim29, Depdc5, Fstl5, Spink2, Neurod1, Tmem17, Myg1, Bach2, Fgf18, Cpne4, Srd5a1, Armc8, Aprt, Sh3gl3, Rnf32,
Map1lc3b, Aif1, Slitrk1, Ppp1r3c, Gad2, Rdh16, Cryba4, Chrm3, Cdh3, Cyc1, Pop5, Capza2, Cdh22, Sgcz, Ly6g5c, Ywhaq, Rpl26, Pde2a, Gosr2, Uncx, Ace, Pcdhac1, Zfp37, Ptprm, Haghl,
Rgr, Abcc1, Flrt2, Npepl1, Dennd2a, Atp6v0e2, Usp9y, Dnajc9, Map4k1, Cplx2, Iqsec3, Rapgef6, Il27ra, Sdk1, Xylb, Bcl2, Proc, Pim3, Poln, Cradd, Rab4a, Ppp2r5c, Rbm19, Stat5b, Il3,
Dhx32, Dapk1, Myo5b, Kcnh1, Cdh6, Pdpn, Sfrp2, Inpp4a, Atp2c1, Tbk1, Mrm1, Supt7l, Grik5, Mapkap1, Xkr6, Myod1, Dnmt3a, Drd5, Stab2, Klf6, Ddx1, Asb10, Atp1a3, Klf13, Def6,
Ikbkb, Rassf2, Mapk8ip1, Tmcc3, Celsr3, Cimap1a, Sstr4, Scn10a, Neo1, Npas4, Ywhah, Gcc1, Otop3, Trim61, Bmpr1b, Dusp2, Cacna1d, Grm4, Gjb5, Hes1, Pbx3, Epm2a, Tac4, Pura, Nptxr,
Pde4d, Acot1, Rgs9, Srm, Npy2r, Ccr7, Fbxo41, Stambp, Zcchc7, Tlx1, Dnmbp, Maea, Igsf21, Anxa4, Fzd2, Hk3, Dysf, Zcchc14, Pglyrp3, Wwp2, Mthfs, Dbh, Rgs20, Dcx, Sharpin,
Acad11, Btbd3, Kif12, Nebl, Unc5cl, Rybp, Ppp2r2c, Letmd1, Aff1, Tor1aip1, Arvcf, Dpysl4, Rxrb, Pgbd5, Adam29, Brsk2, Six6, Ptprd, Lep, Myrip, Gtpbp3, Dad1, Umodl1, Hk2, Msh6,
Cep68, Tmc1, Paqr9, Eya2, Gna13, Kcnab2, Rhpn1, Atp6v0a1, Lrpprc, Myh14, Sntg2, Gp2, Fgd2, Tead1, Trim36, Ipo13, Syt5, Dock4, Mapkapk2, Rgs7, Ftmt, Mtmr9, Polr2b, Oma1, Golga5,
Matn1, Rpe, Rpusd4, Snph, Tmie, Ppp6c, Ctdsp1, Ttll1, Zdhhc4, Arid5a, Olig1, Wipi2, Trim28, Cd177, Rplp1, Mmp24, Higd2a, Madd, Slc2a1, Kcnk5, Ccl1, Glra1, Tmco4, Rad18, Cpe,
Unc5a, Col13a1, Kirrel3, Ptges, Cplx1, Degs2, Dnm2, Stmn4, Cyld, Dmap1, Fzd10, Zc3hav1, Onecut1, Got2, Pcdh1, Cnot10, Olfm4, Eif4g3, Slc16a9, Pggt1b, Cacna1h, Stmn1, Nudt3, Hao1, Slc26a9,
Polr3k, Cdh26, Nptx1, Syp, Clps, Tmem108, Crmp1, Glrb, Melk, Capn11, Kcnmb2, Cd37, Tyrp1, Mgat3, Nphs1, Phactr3, Cpne7, Dph2, Gpr19, Epb41l3, Nav1, Pax8, Gng4, Phkb, Mrps6,
Gad1, Adrb3, Spsb1, Ccdc59, Zfand3, Chga, Sncb, Lrrtm4, Tmem106a, Rfx4, Slc28a3, Cpne9, Hspa4, Immp2l, Rab5c, Nsun3, Igf2bp1, Adam23, Dhcr7, Fbxl6, Dlgap3, St6galnac2, Agtpbp1, Tulp4, Garnl3,
Nfat5, Plxna4, Astn1, Hmx1, Rabep2, Slc9a7, Unc5d, Tacstd2, Rpl14, Nr5a2, Brd1, Stk32c, Bdkrb2, Grin1, Galnt10, Dalrd3, Ptprt, Cdh20, Nagpa, Acot2, Xpo6, Dyrk1a, Ptpn11, Vash1, Nedd4l,
Phf2, Kazald1, Dguok, Gmeb2, Rpl21, Prmt6, Myo9b, Bnip2, Kctd5, Tnr, Sntg1, Nhlrc1, Mad1l1, Tbc1d20, Tcerg1l, Grm1, Slc5a11, Npm2, Sap30, Tpk1, Snap25, Pik3cb, Abcc12, Grin2c, Stmn2,
Slc13a3, Lemd1, Efnb3, Enpp3, Slco2b1, Gpr4, Rph3a, Espn, Prkcz, Myt1l, Slc25a26, Ncln, Pknox1, Ilf3, Prom2, Pthlh, Rxra, Rasgef1b, Cpsf1, Gna15, Magi1, Stmn3, Hnf4a, Wasf1, Cdk8,
Diablo, Klf9, Npdc1, Ier3ip1, Chka, Tmpo, Ndufs1, Adra2a, Cdk5rap1, Dapk2, Lrrc15, Angpt4, Fgd3, Nppa, Tor1b, Epc2, Dhrs7b, Lrig3, Trim31, Apaf1, Adck1, Ddx3y, Nos2, Abcc5, Rfxank,
Ropn1l, Rttn, Rhot1, Napb, St8sia1, Ebi3, Emilin1, Spata20, Trpm3, Ablim2, Ndufa12, Upp2, Nsg1, Atoh1, Rnf38, Tspan17, Il17rd, Nek11, Cyp2e1, Enc1, Ucn, Nrxn3, Cacng5, Sesn2, Zmpste24,
Nrxn2, Csnk2a1, Zfyve28, Edn1, Slit2, Epn2, Rps7, Pou3f2, Pigs, Rac2, Rps15a, Sgta, Steap3, Krtap12-1, Nup210, Pls3, Itsn1, Sez6, Trhde, Clec4f, Egr1, Akt2, Ankrd40, Sall1, Tbkbp1,
Rnaseh1, Snurf, Rtn1, Map2k4, Mcc, Usp12, Scamp5, Mta1, Pcsk1, Gng8, Eif4enif1, Gpr26, Osbp2, Bnip3, Dtnb, Epx, Arhgef10l, Sorcs2, Ntrk3, Tmprss5, Abcg2, Flrt1, Nfic, Nphp3, Prdm16,
Pcdha2, Ntsr2, Pip5k1a, Rora, Wdr1, Acbd5, Fgf12, Thy1, Nvl, Fstl4, Samd14, Src, Cimap1c, Unc5c, Ulk1, Lzts2, G0s2, Hap1, Glra3, Rprm, Chrna3, Scrt1, Cdh2, Syt9, Dlgap1,
Dner, Clec11a, Psmb2, Prkd2, Mtnr1b, Lgi2, Cryaa, Cabp7, Gria2, Mc4r, Spock1, Chst8, Dcun1d4, Kif5a, Kcnk3, Cyp27b1, Asb18, Atxn10, Nefl, Nrxn1, Kcnb1, Wfs1, Mfng, Ccdc43, Dppa3,
Fem1a, Fads1, Sema5b, Aipl1, Parvg, Osbpl3, Cplx4, Nck1, Fibp, Tsnax, Rpl7l1, Prkca, Actr3b, Prm1, Neurod2, Lhfpl4, Gabra2, Foxb2, St7, Lrp1, Psd2, Kctd10, Art3, Rapgef1, Nptx2,
Dpp10, Rnps1, Mrps33, Nup54, Thumpd3, Galr1, Zc3h12a, Pla2g6, Arhgap26, Fntb, Akt3, Chl1, Smarce1, Msx1, Pard3, Pcsk2, Nsf, Trpc7, Ttc8, Col11a1, Vkorc1l1, Pglyrp4, Plekhb2, Olfm3, Rims2,
Drg2, Ptgis, Fev, Tbc1d7, Gabarapl2, Usp15, Ank1, Zfand2a, Ndufs3, Fbxo2, Sec14l3, Tbcd, Ubiad1, Cnot4, Pcdha1, Adra1a, Ddx56, Nploc4, Thnsl1, Cdh7, Csmd1, Traf1, Fgf20, Gprin1, Asrgl1,
Lemd2, Pus3, Arl6ip6, Tmed4, Veph1, Pou4f2, Ugt3a1, Nfe2l1, Nrf1, Tmc7, Pcdhb3, Dnajc6, Klf3, Hlcs, Fubp3, Slc26a7, Vps25, Hipk3, Chchd3, Ttc22, Gpihbp1, Rgs17, Arid1a, Nos1, Calb1, Slco5a1,
Ccnl1, Aacs, Rabgap1l, Stk38, Nmnat2, Prkar2a, Tmem86b, Spata7, Ccnh, Vps13a, Tigd3, Fiz1, Gnao1, Sh2d4b, Igfals, Ptprn2, Mtmr3, Adcy4, Fxyd4, Prkce, Uspl1, Wdr72, Xcl1, Satb2, Nr1d1,
Esrrb, Klf7, Ctdsp2, Crem, Nr4a1, Ptf1a, Fgf14, Nlk, Ahdc1, Plat, Fhl3, Mbp, Cd52, Dlx4, Rpl22, Arrb1, Egr4, Hcn3, Slc8a2, Por, Med18, Ntrk2, Oprl1, Adcyap1, Adra2c,
Srxn1, Ppp1r16b, Stc2, Pik3r1, Coro6, Kcnj6, Arpc4, Oprm1, Bnc1, Nfam1, Plekhf2, Cdc42ep1, Sema6a, Ralgps2, Kcnk12, Trim17, Pogk, Ube2g2, Usp37, Slc39a3, Ogdh, Ctnnd2, Ifnar2, Dynll2, Grip2,
Ddah2, Slc5a5, Lhx3, St18, Srpk1, Ptprr, Atp2b2, Slc18a1, Chd6, Blnk, Arc, Kif11, Gas6, Glt1d1, Nell2, Dclre1a, Lhx4, Kcnip1, Acvr1b, Bach1, Ppm1b, Wdr25, Sorbs3, Kbtbd4, Ipmk,
Rpl29, B4galnt4, Dnaja3, Slc6a17, Kpnb1, Nr2e1, Cdon, Dlgap2, Snx2, Marco, Osmr, Cdc7, Slit1, Tef, Twist2, Slc26a4, Nfasc, Shh, Foxd1, Pdss1, Ctnna3, Arhgap1, Dot1l, Zc3h11a, E2f7,
Fbxw7, Selp, Ss18, Gdi2, Msx2, Smarcd3, Alg3, Uxs1, Stx18, Trim62, Gfpt2, Iqcg, Fa2h, Supt5, Dnase1l3, Lamc3, Sfxn1, Ptprf, Fbxo39, Helz, Carhsp1, Foxp4, Ttl, Tbx21, Cited2,
Dmrt1, Whrn, Fxyd6, Ccnk, Pigq, Ryr2, Lgmn, Kcnj15, Uck2, Ctnnbl1, Dok5, Slc6a5, Nms, Crhr1, Ddx25, Nxph2, Cx3cl1, Ythdf1, Rbms3, Inpp5f, Mrpl17, Npc2, Dleu7, Gps2, Bsx,
Slco4a1, Mobp, Rpp25, Dnajc18, Ncoa5, Eif2d, Sema6d, Scmh1, Mcph1, Hhat, Cdh8, Atp6v1b2, Man2c1, Efhb, Mdh1b, Hagh, Ric3, Eps8l1, Pdlim4, Papola, Nanog, Cacybp, Plxna1, Rdh13, DYNLT1,
Iqsec1, Acsl6, Sned1, Tubgcp3, Camk2b, Pmaip1, Klhl7, Grk1, Gast, Fbxl18, Crocc, Dpp6, Cadps, Cyp46a1, Blcap, Slc35f4, Azi2, Scgn, Igfbpl1, Otoa, Tsen2, Hes2, Ctnnb1, Htr1a, Nckap1l,
Arhgef1, Cops2, Sypl2, Hcn2, Syt1, Ndufb3, Pdcd6ip, Smad5, St8sia5, Pcdh8, Spata19, Resp18, Acvr1, Ercc1, Ckap4, Epha8, Erg, Map3k7, Rhcg, Grin2a, Kptn, Xkr7, Hrh3, Bri3, Acbd6,
Cdca2, Abhd4, Ina, Lhx2, Adamts20, Senp2, Ube2s, Rdm1, Syn2, Sema7a, Ubash3a, Rragc, Caln1, Bcl3, Cpxm2, Galk2, Ghitm, Arhgef2, Btrc, St6gal1, Hes3, Otp, Adam7, Rasl10b, Spata2,
Syt13, Pax4, Crip2, Pmm2, Zfpm1, Ncald, Jam3, Tll2, Nudt15, Tmem18, Sec14l1, Tph2, Trip12, Tas1r3, Lrfn2, Stk35, Lbx2, Ecel1, Zdhhc6, Zdhhc7, Ank3, Limk1, Grik2, Grb10, Jph3,
Otor, Alg2, Elavl2, Epha10, Abcb4, Dnajb5, Nedd1, Abcb6, Spock3, Dyrk1b, Lmo3, Khdrbs3, Tmem43, Fign, Rchy1, Dcp1b, C1ql2, Alk, Rbp7, Vps52, Acvrl1, Cacna2d3, Cpeb2, Katna1, Wnt11,
Ttc4, Capns1, Gprc5b, Kctd13, Acta1, Aasdhppt, Mast1, Adam11, Apba2, Ndst1, Lrp1b, Trim60, Chd1l, Mkrn2, Gpr132, Cry2, Hcrt, Stk17b, Ccl17, Trim66, Rab39b, Ocln, Pde5a, Lgals3, Hira,
Abcb9, Cyb5r4, Tasp1, Slc39a4, Gfi1b, Foxi2, Zc3h10, Pcgf5, Il11, Reln, Dpy19l1, Tusc3, Aco1, F12, Gpr12, Id4, Sh2d3c, Sall3, Slc12a5, Tbc1d19, Trpc3, Ap3b2, Dnm3, Wnt7b, Rad51,
Actn4, Orm1, Chrd, Pafah1b3, Mc3r, Fhit, Srp54a, Calm1, Itpr3, Zik1, Hsd17b13, Slc25a21, Cox6a2, Etfb, Znhit3, St6galnac5, Xkr4, Rab28, Pja1, Tcerg1, Pitpnm2, Crx, Cckar, Il10rb, Hs6st1,
Cttn, Nipbl, Hck, Zmat4, Cxxc5, Pipox, Ppt2, Slc26a11, Plxdc2, Bmp2, Slc17a6, Edn2, Lhx1, Prima1, Exosc5, Abhd5, Slc24a5, Trim27, Hic1, Shmt1, Cdh4, Cdh13, Pcdh7, Hunk, Ihh,
Atp2b4, Zc3h3, Git1, Ap1b1, Fosb, Slc27a4, Slc26a5, Pgk2, Slc2a9, Cacna1e, Nanp, Cntnap2, Lrfn1, Scnn1g, Kcnc1, Ccnc, Rims3, Mapk11, Cabp2, Lrfn3, Nanos2, Ccdc66, Slc9a8, Cdkn1a, Stx16,
Ly6h, Slc4a1, Hmgb1, Cntn2, Vamp3, Nek6, Ikbkg, Man2b2, Tnfsf10, Diras1, Ncbp2, Tmem68, Plxna2, Foxk1, Sorl1, Jph2, Rbbp6, Kbtbd8, Lgr5, Mrpl10, Api5, Htr6, Slc4a1ap, Jag2, Nr2f1,
Mpped1, Lrrc4c, Ccnd2, Tnfrsf17, Trim44, Chgb, Tcf20, Fbxo31, Efna2, Htr3a, Plcd4, Rab37, Ctbp1, Gpr158, Aebp2, Echdc1, Epha4, Uty, Ppih, Ap3d1, Sstr3, Slc25a27, Ube3b
